Malignant neoplasm of lung
Homo sapiens, Enrichr library DisGeNET

Set type: genes associated with a disease
Resource: https://www.disgenet.org

Genes (2448):
GEM, BRD4, THEM4, IREB2, BTG2, CDK6, SNORD138, SIN3A, OGG1, FAM13A, MBL3P, LGALS3BP, PSMB6, PAX6, MIR5689, APOBEC3H, NRAS, IL6R, TREM1, HORMAD2, PTPA, TCF7, DUSP2, MBD4, FGFR3,
ID1, CD47, IGF1R, PFN2, GC, CD22, E2F3, KEAP1, WT1, MYL12B, SLC31A1, ARMC8, SEMA4B, HMGB1, PKP3, RAD23B, HMG20B, UVRAG, MIR23A, MIR29B1, GPRC5C, BCAR1, TXN, PRRT2, JAK3,
KLRK1, UBE2K, DAPK3, MOB1A, ENO2, NFE2L2, LEPR, DIXDC1, CYP2D6, KIF2C, VTCN1, OXT, DDR2, IGFBP3, DLC1, H19, GOPC, POMC, BPIFB1, MMP12, SMARCE1, RARA, MXI1, CRH, KITLG,
CD33, BCL2L1, BUB1, PTGFRN, MIR222, CC2D1A, SNX2, PGR-AS1, MYCL, TBX1, TSC2, ANGPT2, SSBP1, JAK2, IL7R, PIK3R3, CHGA, KIF23, ADAMTS8, CXXC1, NR2C2, MYCBP, DVL1P1, MUC2, FKBPL,
OPTN, CYP19A1, MYC, PGBD3, SRI, HMGA2, YBX1, HOXA9, RHOA, CPS1, PPARA, PRMT5, TOB1, IL7, PARN, MIR9500, MIR16-1, MARCKS, NECTIN1, ANGPTL1, STK11, AKT3, TSPO, FOSL2, SHMT1,
RAD21, SNX1, ADA, AGER, PPARD, DYRK1B, MIR622, SMUG1, ALK, GAST, KNL1, PTGR1, SMAD6, EGR1, AQP5, DICER1, ARHGEF7, MMP9, CCAT1, TRAF6, NOTCH2, TRAF2, PRKCA, SSTR4, SLU7,
XRN2, STAT3, GSTA1, PFKFB3, TSPAN2, PPP1CC, ADH5, MIR369, TBL1XR1, NRP2, IGFBP6, COL11A2, MMP10, CALM1, SH3RF1, MIR375, RUNX3, ZFP36, PLEK, BIRC3, CAT, ROS1, GSTP1, CYP2C9, PDCD1LG2,
USP9X, E2F1, ARHGDIB, AKR1C3, UFL1, MIR708, PRDX3, RETN, WEE1, PTRH2, CLPTM1L, TXNRD1, AQP3, E2F8, QRSL1, DMBT1, CD24, CPQ, NTRK3, CXCL8, MIRLET7B, DUS2, DROSHA, CSF3, ZNF677,
EDNRA, SCRIB, DLL4, SLC2A1, ENTPD1, AAGAB, KL, ERCC1, PRDM5, EMP1, ABCC1, CDKN2B-AS1, AREG, SNAI1, CTDSPL, ATG4B, H2AX, APP, EFNA3, SFRP1, YY1, NANOS2, GABPA, KIDINS220, POU3F1,
EIF2AK3, CTAG1B, CALCA, NTRK2, SSTR3, IQSEC1, PTPN3, CBX5, SRY, NUDT1, KLKB1, TMEFF2, PLA2G6, ARMC3, ITK, SFTPA1, LIMD1, TLR4, ALX4, GPC5, POR, GJB2, FOXF1, AMOT, GAS6,
GPX1, DAB2IP, SCG5, LGALS1, BBC3, WNT3, RPL19, NFYA, CYP1B1, MIR146B, GSTM3, MIR660, MIR361, SYCE1L, EIF4E, RPN2, PTGS2, GTF2H1, DDX43, PAK4, NPRL2, LRIG1, MIR197, NOX5, SLC27A2,
CSF1R, HNF4A, HTRA1, MIR448, PGF, CRYGD, SUV39H2, CCNB2, ERF, ADARB1, SOD2, ARPP21, USP44, GOLPH3, BDNF, CXCL17, GCLM, RBL1, CDC6, SELENOP, MMP19, GLI1, KANK1, IL17B, SEC62,
TGM1, MIR183, AKT1S1, SUMO1, KLK2, SLC27A4, CES1, ABL1, HSPB3, MEF2D, KRT18, CITED4, MAPK1, SOX7, SCGB3A1, NRP1, TRIM28, ARHGEF28, MIF-AS1, FXYD3, C2CD5, MIR127, CARD10, TFPI2, OPRM1,
CXCL14, HIPK2, PAEP, PCLAF, BAG6, KLK11, TMED1, LPAR2, APCS, MIR30A, BECN1, MBP, KDM1A, METTL6, IL1R2, TENT4A, NGF, EIF3J, RAD17, IGF2R, SMARCC1, MIR338, NPPA, HLA-DRB1, NFKBIA,
RAC1, DNAI7, VEGFA, PLK3, MIR154, MIR1258, MIR342, FASLG, ATG7, CEACAM1, MALINC1, USE1, TLR9, LSP1, CCL5, LMNTD1, AMH, TFAP2A, RAD9A, POLB, CHRNA4, ATF4, SMAD3, DRD1, PTK7,
ROBO1, FBXO4, BNIP3, ASH1L, SLC25A3, FMO3, HNF1A-AS1, ERCC3, MIR449C, IL17F, HLA-A, MIR424, DOCK8, DNAJB4, SERPINB5, CD55, DDX59, VTA1, SHMT2, MIR203A, SEMA3F, MIR4423, MIR29B2, PBK, EVA1A,
SLC3A2, AQP1, JAG1, THY1, LETM1, SENP1, CEP43, TFAP2B, ATP6AP2, ECE1, ZEB1, TSG101, WNT7B, HIF1A, CFTR, XRCC3, HYKK, CHEK2, CPS1-IT1, NEIL2, ADRA2B, GSTM2, RTL10, EFNB2, SETD2,
EIF3E, PELP1, EIF2S1, ANTXR1, SPP1, ARL4C, CD40, EGLN3, MIR126, IKBKB, MTA2, APOC3, SLC52A2, CXCL1, FBLN5, ATP6V1E1, CSTB, GJB1, PPARG, TEAD2, SHOX2, AHR, ST13, IL17D, DAP,
IFNA1, ATOX1, BOP, CHUK, NMU, CYP2A13, RASSF7, SLC46A1, CALM2, GFM1, MIR139, ATP2C1, ITGA6, CDH13, NMBR, ITIH5, STAT1, TAP1, DCK, SCLC1, PRKCE, KNG1, AAAS, SGSM3, BCL2A1,
AMY1A, NSD3, AXIN2, MIR17, OSR1, PROCR, CXCL12, COL6A1, AZIN1, MIA, TNC, ABCC11, RPE65, DOK4, TPT1, FRMD3, EIF5A, KDM4A, FOXO1, PIAS3, FDFT1, MAD1L1, DRG1, ENTPD5, MFSD2A,
INSR, YWHAG, TNFRSF12A, SLC2A10, HS3ST2, STN1, MPP1, PABPC1, PRF1, GDF1, MIR223, MGMT, ACKR3, IDH2, BAK1, MIR9-3, PIWIL1, MIR34B, PPARGC1A, LSM1, APEX1, FOXA2, EBI3, F3, SOX30,
RGS6, CTCFL, DDX3X, FANCL, GNAI2, BIRC6, FOXA1, LRRC42, TMEM205, ADAM9, ARID2, ARL11, ZIC1, MRC1, EPHA2, CUX1, GINS1, RPS6KA1, TSPAN12, CCNY, CXADR, RASA1, PDLIM4, RANBP9, IL24,
MIR511, TNFRSF1A, TIMP2, COL4A5, TOP1, TOP2B, USP33, MT-ND1, SOX18, CNOT6, SIRT1, ALOX15, PKLR, DSP, TRPA1, NOTCH1, NEDD4, PLAU, PGR, MSI2, HLTF, VAV2, FLNB, TMEM88, ERVK-22,
WASL, MALAT1, NEURL1, TSPY4, RBM39, MCRS1, TSGA13, CD40LG, CHRNA9, NOD2, NFATC2, CCL18, MIR128-2, DKK1, FBXO8, NOTCH3, FOSB, CEACAM5, RNASET2, NOD1, NES, MTA1, PPP2R2C, EI24, UBE2I,
KRT20, PRKAB1, ELN, CASP9, EML4, RAB40B, MIR487B, MIR1236, TRAT1, CHPT1, RHOXF2, MMP13, LIN28A, CSTF2, TLE1, PDXP, MYH6, PPP2R2B, CLIC4, IL13RA2, RTCB, SST, EPHA4, APOL2, AFAP1-AS1,
PRRC2A, MED23, ASAP3, MIR18A, HOXA1, CLYBL, ATD, MARVELD3, DNASE1L3, EPCAM, EIF2AK2, SPAG11A, WWTR1, IGF1, THOP1, RBM5, SPDEF, GLCE, ANXA4, CBS, EFNA1, NBN, WNT7A, TUSC1, AIMP2,
NOS2, MIR182, ATN1, SBSN, VHL, MOB4, HNRNPDL, MIR148B, RECK, MYO9B, DECR1, PARP1, SNAI2, MIR132, TOPORS, PSG2, CDK2, MAP2K7, MIR144, LRPAP1, MIR381, GYPA, B2M, MBD2, TICAM2,
MIR7515, CYP4F3, CDKN2C, UCN3, SLCO6A1, COMT, FRAT1, LTA, RB1, CCNA1, CIB2, ABCC8, CCND3, CLU, AQP9, TUBA1B, PAX5, MAP3K7, NUP98, SALL4, CCAT2, MDC1-AS1, LOC102724560, POT1, OPN4,
MIR137, AGO1, HDAC8, MAP2K4, AHRR, TUBB, KLRC4-KLRK1, MTG1, NAV3, F2RL1, KAT5, S100A13, STAT5B, CRP, LEP, MIR200C, SND1, IL2, MDC1, MAGED1, ELAVL2, CPSF4, ARHGAP24, MAPK8, IL18,
TPPP2, BMI1, PIK3R1, MECP2, GCLC, NAT1, HSPB1, HNRNPL, HPSE, SLC33A1, GATA2, LAPTM4B, SLC22A3, PTEN, SKP2, CTAG1A, DPYSL3, RAMP2, LDHB, BTBD7, WIF1, ERG, SYT1, NUMB, MMP2,
HSPA5, HSPA2, TP53AIP1, SLC6A3, MIR1224, TFDP1, FGFR4, TCHP, SPZ1, ITGA9, DUOX2, CDKN1C, DPYSL2, MIR557, NR4A2, SEMA5A, ATR, BRD2, PVR, PLPP5, OAZ1, TRPC1, LTF, SIRT5, ACSBG1,
COL18A1, MT-CO2, MIR15A, SAGE1, NR1I2, ATAD2, SRCIN1, FOSL1, MSLN, PHLPP1, HPGD, ADAM8, CLSPN, ATG3, ADAM17, LPXN, GSPT1, SIRT2, MTR, MPP2, ALB, LINC00963, TDP2, IL1RN, UBE2N,
EEF1E1, FEN1, PLK1, MAFK, NAB2, RASD2, PAK5, LIN28B, PIM1, LEF1, MIR517A, TP53BP1, TSPY10, DUSP4, ABCB1, TPO, MAPRE1, NMB, CYTIP, TMED7, IAPP, RBBP6, PEA15, ABCC5, APOA1,
CT45A1, MUC16, ADCYAP1, TBC1D9, SMAD7, RAD18, TWSG1, MDM2, DHDDS, DCTN6, CRTC1, PTH, PTBP1, PHF20, CDKN2B, DDR1, WLS, GHSR, PDCD6, TRBV20OR9-2, TERT, PGRMC1, CD276, TP53, SLC2A14,
RRAD, ABO, NOX4, CDH17, LHX6, CD74, GAB1, CHRNA5, NCOA6, RAB25, COPD, EEF1A2, CDH1, LCN2, RNASEL, APRT, MIR93, ETS2, CASP8, PLA2G4A, CYP2R1, RIOX1, CD9, BCL2L10, ATP7B,
CCL2, CCK, STOML2, PSMA4, ZNRD2, DNMT3B, MKS1, CDC20, BUB3, MTRR, MIR96, FHIT, LRRC59, KDR, MIR26B, ALDH1A1, MIR224, RICTOR, RACGAP1, MIR101-2, DOT1L, MARCKSL1, CCR7, TDP1, YEATS4,
MZB1, ERBB3, NR2F2, GPC3, TM7SF2, FOXJ3, PRR11, LIMK1, XIST, IFNA13, NHERF1, KIT, ERGIC3, EFCAB7, SMC2, UBA7, CHRNA1, MAGEA4, BUB1B, ASCL1, AMACR, MCL1, VDAC2, HYAL1, HDAC1,
ABCC2, PTGIS, DST, MIR122, POLR1G, PRDM2, JUNB, TYMS, SIAH2, ADH1C, SMARCB1, TERF2, ITGA7, IGFBP4, AKR1A1, SIX3, MIR101-1, BAG1, TFRC, TRARG1, AK4, NQO1, MAP3K20, HOPX, PORCN,
SENP8, SLC5A8, SLIT2, PR@, CLTB, CEACAM7, DVL3, DOK2, TSPY1, IRAK3, TNFRSF11A, GHRH, HK1, PCNA, HRAS, MIR297, RND3, PAH, KIF22, MIR193A, GPR78, HDAC3, CKS1BP7, POLD4, UGT2B17,
DLL1, HSP90AB1, LUM, TMPO, HOXA5, TAFAZZIN, MIR374A, MYL12A, SOCS2, SPNS2, MIR17HG, SELENBP1, MERTK, UHRF2, TLR1, GDF15, ABCG2, PVT1, MIR29C, EIF4EBP1, FUT4, KIF2A, CD80, CYGB, RYBP,
EPB41L3, VIM, BRF2, FBXO32, LDOC1, TNFSF10, RCHY1, MME, ITGB3, CUBN, GATD3B, CUL3, BRAF, USP19, FAM3C, GPX2, ISG20, NDRG1, WNK1, LINC00342, NEU1, GATA5, CKAP4, OBP2A, GADD45B,
CASP7, PLA2G1B, NINL, DLD, SULT1A1, ACTN4, ID3, LATS2, RABEP2, RPL36A, IPO7, HLA-B, ZBTB16, HDGF, MIR142, PCBP1, PRKN, MAGT1, ALCAM, MIR106A, PIAS4, AKR1C1, SRSF1, IL22, PTK2,
ONECUT1, MIR217, TLCD3A, IL1A, ITGA2, MAPK12, TNKS2, CENPW, RELA, KLK8, ZHX2, ALDOA, BSG, EEF2, RNASE3, HUWE1, ABCA4, CKS1B, GPR19, GADD45A, RYR1, SIRT6, LCP2, ADAM28, H3C4,
MIR5100, DHCR24, MCC, UCP2, SHISA3, LPAR1, SUB1, MTHFR, PPIG, REG1A, JUND, CPD, DTYMK, CDC45, IL16, MIR944, INSM1, GATAD2B, FNDC3A, DDB2, MUTYH, ERRFI1, SRSF2, EAF2, ZNF148,
S100A4, TAGLN, MPO, ADRB2, FEV, FKBP10, AICDA, RET, ESR2, MAP2K1, IDS, HSPA4, SOAT1, CLCA2, RGCC, CSF1, EGF, ING5, ASXL1, CBLL2, EMP3, SMO, MIR125A, PTGER2, BACH1,
GSTM4, BTRC, CA12, ATRAID, CPOX, SECISBP2L, BMS1, MAGEC2, BHLHE41, PBRM1, MIR205, EGFR, RBM6, PRRX1, MIR328, CANX, MIR432, BMP4, DAPK1, CCNG1, PMAIP1, HSPA1L, GAB2, CXCR2, AURKB,
RBL2, PTPRD, MAP4K4, TGFA, ZBTB20, CASR, KAT8, CBLIF, CTDP1, HOTAIR, POU5F1, CD44, MIR204, FUT1, RRM2, SPAG11B, NLN, AMY1C, PDGFD, MMP14, MIR411, POLL, FOS, BCR, LEPQTL1,
DEF6, CUL4A, ERBB2, HPRT1, GOLGA2, GAPDH, TRIT1, TGFB1, RAF1, MIR409, TMEM196, MYD88, VCX, ITIH1, TRIM11, CYP2B6, CD151, MIR27A, TRAF4, ZNF322, PDCD1, SPARC, LZTS1, UBE2S, NF2,
LAMC2, FUT8, ELK1, IGFBP2, GSN, HTC2, SULF1, SATB2, GATA6, VGF, HSPB2, MGR1, HCAR1, KRT5, TGFBI, SMAD2, CCDC6, ASS1, ACSM1, BRCA2, DUOX1, CSH2, MTFMT, MIR136, PSMA6,
PRMT1, ATM, VDR, AXIN1, CYP24A1, DPYD, SULT1E1, IRS2, SEMA6A, MIR33A, LCK, PTTG1, CHRNA2, DLEC1, ALDH2, MIR10B, IKBKG, CYP2A6, HBE1, CD79A, MIR449A, SLC28A1, ULBP1, PGP, PER1,
AGTR1, DACT3, LPCAT1, MIR423, EIF4A2, CTSD, MT1G, CDC42, NTHL1, MIR875, ATF2, EWSR1, SOX2-OT, OXA1L, IGFBP5, MIR302D, HEY1, LDHA, ERCC6, FOXJ2, RBM45, GRB7, MIR184, CDKN1A, LOX,
LIG1, XPO1, BMP6, FADD, PTPRT, ABCC4, GCNT1, TAB3, SMAD4, XPR1, SMARCA2, PCDHB@, MIR30D, CXCR6, OPRPN, ADORA3, CBL, CCNH, SSTR1, PRKAA1, SCGB1D2, NXT1, KLF4, PPME1, IFRD1,
CYTOR, PRDX2, CRK, GJA1, CCR6, VSIG4, IQGAP3, PTP4A1, ST8SIA1, IRAG2, SFN, CPE, PMS2, SKAP2, MIRLET7G, HMOX1, MIR1244-1, HNRNPA2B1, TNF, CYP3A4, NTN1, MIR34A, LRRFIP1, ETV5, EBP,
LARS1, FSTL1, CAMKK1, CASP5, USO1, STYK1, SEC14L2, CSNK2A3, CYP2E1, PRDX1, NTSR1, RPSA, CEBPB, STC1, RASEF, MAD2L1, IST1, MAP2K6, TMEM219, MC4R, SDHAF2, POLE4, RBFOX2, TWIST1, AIFM2,
PPP2R5E, METTL13, ALOX15B, AGTR2, GSK3B, USP24, ADSS1, PRDX6, RTEL1, CDCA8, TNFRSF10B, ASAH1, ERVK-12, IDO1, COL4A2, KIF5B, SCN7A, GRPR, TAC1, NKX2-1-AS1, CHL1, MIR147A, TOP3B, CCN2, BPIFA1,
PRDM1, SPRY4, SFTPA2, GTF2H3, GDF10, MIR335, ZYX, GPR42, MTA3, ADAM11, SCD, ALDH3A1, SETD1A, RAB5A, GPX3, RASSF3, TRE-TTC3-1, HLA-G, PNO1, TIMM8A, IRF2, CIB1, SCARA3, ANXA1, CCL19,
TRIM21, MAPKAPK2, TNFSF11, SAMSN1, GTF2IRD1, ANO1, LASP1, NEK4, MRTFA, AGT, HAP1, G0S2, SLC2A3, USP25, EPHX1, CIMIP1, THBS1, CHRNA7, MOGS, JAM3, HK2, GABRQ, SFTPB, PLAUR, CWH43,
RPS6KA3, MIR301B, RAPGEF1, TFEB, MAP1B, MIR129-2, CCL4, NCOA3, MIR490, CALM3, MRPL28, LARP1, MIR22, PIN1, CLDN7, SPINK7, SFTPD, SUN2, S100A11, TM4SF1, CX3CR1, IL12A, SOX4, PTPN13, CD68,
TET1, MMP7, SCGB3A2, RPS15A, HSPA12B, TFPI, SLC22A16, DENND2D, SOX17, MIR21, CALU, HADHA, NCAM1, ANK3, DLK1, MAP2K2, CHKA, CTLA4, ACTB, ORM1, SPAG5, SETDB1, MIR135B, HTATIP2, FSD1,
MIR98, GOLT1A, TIMD4, CA2, CCR4, IFNG, PIGR, EPHX2, TIMP3, PIK3CD, CXCL6, RASSF1, TACSTD2, PRIMA1, SPHK2, MSH2, TTF1, POLD1, ZNF654, FBN2, CASZ1, HM13, SLC2A4RG, MIR31, EHMT2,
EPHA3, TGM2, MSR1, SACK1A, PYCARD, HSPA8, MTUS1, MOK, IL18R1, SHH, TRA, STRAP, TRIB2, MYCN, MIR214, PLB1, GPX4, PIK3CB, REST, NTS, SLC7A4, GDE1, IL20, CD2, GATA3,
XRCC4, FSD1L, FERMT1, MIR31HG, CDX2, NR4A1, RPS6KA2, PTMA, DAND5, MYO6, MCAT, JAK1, LOXL2, SCGB1A1, RACK1, NSD2, GRB2, FAS, MIR495, H3P12, CACNA2D2, LIG4, SERPINB2, NXF1, ANKRD18A,
ATF3, FTO, PPP2R1A, MIR608, MBD3, HSP90AA1, AGO2, DAB2, VIPR2, FASN, SLC19A1, S100A6, HBEGF, COX8A, PPP2R1B, HES1, MIR149, FOLR1, CRIPTO3, PEBP4, XPC, TBC1D7-LOC100130357, EP300, UCA1, MAPK6,
KIF14, PRKCB, MIR26A1, MAPK3, KDM8, CTNND1, AMY1B, LAMTOR3, KDM2A, KLHL1, CCL22, PDGFRB, EFEMP1, UBR5, DUSP1, FBRS, AKR1B10, ARHGEF5, STMN1, PRSS55, MIR4435-2HG, TRIM62, PLAT, TEP1, NUTM1,
GLDC, MIR337, SLPI, SSTR2, F2R, IRF7, CRIPTOP6, ADIPOQ, DDIAS, AMY2A, NPC1, SCT, NISCH, PAFAH1B1, NLRP2, SERPINB4, CRTC2, BRMS1, BIRC5, MIR25, GREB1, RIOX2, ZAR1, ABCB6, UNG,
BCL2, AIFM1, LILRB1, MED19, PTK2B, MXD1, CSF2, AVPI1, CHEK1, JTB, MMP8, IGF2-AS, USP14, MSN, SAT1, CNTN1, ERBB4, PLRG1, PGAM1, NKX2-1, PTHLH, SEZ6L2, HOTTIP, NECTIN4, RAD52,
NR3C1, MIR34C, TYMP, NABP2, FLNA, MIRLET7A3, PSMD9, IGF2, HSPA1A, ANXA2, AGR2, NANOS3, MVP, QKI, SOX2, AFAP1L2, SLCO1B3, MB, ENO1, PDCD4, FGFR2, CIP2A, ZC3H12D, HYAL2, OVCA2,
LYPD4, LMLN, CDC42EP3, REV3L, PRKAA2, S100A2, CABLES1, MUC5AC, PLG, HOXC@, CYP2C19, GSTK1, TSPY3, ATG101, CFL1, EPHB4, ZMYND10, ICAM1, TMEM45B, RRM1, IGBP1, SERPINF1, TRIM24, NUDCD1, CD274,
ST14, MIR130A, MIR23B, SRRM2, HOXA11, PDK1, HHIP, PMEPA1, MSH6, LOC107987479, ARHGEF2, LGALS4, PAK1, BRCA1, UGT1A1, EMP2, DYNLRB1, BCL10, VEGFD, CSH1, CXCL5, CLDN1, EPHA8, GORASP1, TMEM100,
CDKN1B, PWAR4, MIR133B, CCR2, LINC01194, HNF1A, CDCP1, KCNQ1, UGT1A6, AKT1, HDAC4, SERPINA13P, TMPRSS13, PRKCZ, SMARCA1, SPAG9, SESN2, GRHL2, APOB, WDR77, TYRP1, CTCF, ORAI1, MIRLET7BHG, CMA1,
POLM, TSHR, SOD1, GPRC5A, ACTBP2, EPHB6, S100A8, CERS6, ERCC5, NSD1, TJP1, ETV4, F13B, PAG1, NTRK1, SLC6A2, SACK1B, ILRUN, USP8, FLT4, CEACAM3, TCF7L2, MAPK14, LAMTOR1, PPP1R2C,
SYTL2, MIR206, CCL21, MAK16, CFAP100, TNFRSF10A, HFE, GLB1, MSI1, CYP3A5, IRF5, HSD17B1, ANXA5, C12orf42, ARHGAP5, MOAP1, IL33R, DACH1, KLF17, NEK6, PDE4A, MIR212, SDC1, SOCS1, TOPBP1,
MIR185, GSTM1, SLC7A5, SSTR5, CALCR, APOE, GADD45G, OIP5, APAF1, MAP3K1, CTSK, MUC4, MIR19A, TRIM29, CTNNB1, PIK3CG, HOXB@, MYL9, MIIP, NR1H2, VCL, SMARCA4, SEL1L, TTR, NUCLEOLIN,
NR0B2, IL33, NEMF, PECAM1, ELF3, PLCH1, APC, ZNF398, MIR545, PDCD5, UBE2C, BHLHE40, GRP, STIM1, SARNP, CAMP, KRT19, NOG, CYP1A1, AMPD1, ABCE1, SOX15, GHRHR, MIR145, CCAR2,
JUN, MIR143, MIR493, SP1, RGS17, MUL1, KDM3A, CIRSR, BTG3, MIR150, FRMD5, LINC00328, CRABP2, ADM, DEK, CDC25C, DERL1, VEGFC, RASSF5, KDM4B, EMX2, ETS1, PDPK1, MIR625, NUP205,
CHRNB4, IL6, TAM, BCL2L11, TMED7-TICAM2, ENG, SRC, LCS1, ESR1, AVP, TIMP1, FAM168A, EBNA1BP2, EPHB1, AZGP1, CCNA2, TAT, SPN, TOX2, MIR330, CYP2F1, MST1, KRT8, RIT1, STAT5A,
NME1, IBSP, ADCYAP1R1, CADM1, PLAGL2, RPL14, S100A14, RAN, LRP1, FAT1, DHDH, ADAMTS5, BMAL1, TPX2, GSTA4, LGALS3, ERCC2, CHST15, CYP27B1, SLC44A1, SOX1, SMARCD1, GSEC, EYA4, CFLAR,
ZEB2, ADGRE2, MIR155, ABCB4, TXNRD2, POLK, MIR107, NEAT1, RNU2-1, MIR141, TNS4, NF1, HSF1, SNIP1, SLAMF1, MBL2, PDIK1L, KIF4A, EZH2, MIR1262, MIR192, PML, RECQL4, KCNJ5, CFH,
MIR30C1, CDKN2A, ITGB1, BAX, HNRNPC, CREB1, NEDD9, IL31RA, PPM1D, PTPN11, BRINP1, PKM, SELENOF, MIR125B2, CSTA, ITGAV, NFKB1, SASH1, IL17A, SLC27A3, POTEF, CHKB, IL32, MIR3662, IL13,
BRK1, FRA16D, SERPINB3, F13A1, PROM1, PPP1CA, SDF4, PCDH20, VAV1, PPBP, MATK, CSMD3, CXCR4, SMURF1, HMGA1, LINC00313, SKA2, PDE4D, MUC1, PSD4, YY1AP1, PERP, PIK3CA, IL1B, HCAR3,
DOK7, TP73, HSPA1B, MIR198, CCP110, GFUS, USF2, DNMT3A, SEMA3B, ERCC4, MPG, EZR, SSAV1, SNORA80E, LONP1, CRYZ, IL15, RNH1, MIR195, BIRC7, IRF1, PPP1R13L, EGLN2, OCLN, SLC67A1,
WWOX, CLDN18, SERPING1, GZMB, NDC80, RALBP1, ST8SIA4, IFI27, EIF3A, TREH, MAGEA3, LPP, SGO1, SLC16A1, GLIPR1, MIR425, GFI1, MIR191, SIDT2, SEZ6L, GPRC5D, STIP1, HKDC1, CDK1, PAM,
DNM1L, POSTN, MIR33B, DDA1, MIR19B1, OLA1, BMP2, MST1R, SLC5A5, AMY2B, PITX1, B3GAT1, CPB2, TBK1, CCL20, ELK3, RRM2B, NANOG, TRPM8, IRS1, ALKBH1, ACSL3, DLEU7, MIR300, ZNF143,
MIR210, TSC1, ALKBH3, CIZ1, IL2RA, CD59, CDK4, MET, PHLDA3, TOP2A, PXN, DUOXA2, TGFBR2, CDH2, CRTAP, BRS3, C20orf181, KPNA2, SOD3, MIR221, DCAF12, IL27, SHC3, CDKN2D, CAV1,
PRL, TMEM209, MIR27B, MIRLET7C, PKD1, E2F4, CXCL16, SULF2, NAIF1, VIPR1, AFAP1, SMAD1, NRG1, CASP2, MEN1, A2M, OCA2, HAPLN1, XIAP, SUSD2, CBR1, XRCC6, FEZ1, RASSF2, RBMS3,
CDC25B, CASS4, SLC1A5, PTN, USP39, DVL1, UHRF1, TGFBR1, BPTF, E2F2, REV1, MLH1, CYP1A2, HBP1, FOXP3, MIR410, CYP17A1, VIP, USP1, PHLPP2, DCAF4, ALDH7A1, ARG2, PRKCI, AIMP1,
ACACA, ARRB1, FOXO3, FST, DOK3, CTNND2, TNFRSF10D, MYLK, HTR1B, SMAGP, CLPTM1, ANKRD36B, PFKFB4, FOXF2, RHOBTB2, FGFR1, MMP11, F2RL3, SAI1, RORC, NEDD4L, WNT4, SRA1, CCNB1, ZNF185,
MBD1, DMP1, MORF4, IPO9, NEK2, COMMD3-BMI1, MIR30C2, XPA, TXNIP, MIR938, IGFBP7, VSNL1, ING4, NUF2, DRD4, KRAS, INVS, DESI2, MIR10A, EPAS1, GDNF, ANGPT1, MSH3, AKT2, TBXA2R,
COX17, SPRY2, GPR4, TNFSF8, FOXC2, FGF9, RNF146, ELANE, RARB, ZBTB7A, HSPA9, CHI3L1, KLF6, ALDH1A3, CHODL, IL37, DHCR7, NFASC, TCF4, PDSS2, CRKL, ERLEC1, CABYR, IER2, SIPA1,
NFATC1, HDAC9, SLC1A7, CLCP1, EPHB2, CETN1, DUSP6, EDNRB, CALML3, DDIT3, MACROH2A2, HOXD3, MIR32, SH2B3, MCTS1, MIR99A, DLX5, PTPRU, NAPSA, PAWR, LMO3, MIR486-1, ACE, FPR2, CSNK2A2,
GLRX3, SATB1, DCC, PPIA, ELAVL4, EEF1A1, MIR451A, CAVIN3, SGMS1, RASSF4, MIR499A, MIR20A, L1CAM, DUOXA1, ACLY, ARHGEF11, UCN, MAFG, DNMT1, CRISP2, DRD2, GATD3, SLC12A9, CCN1, FOLH1,
MSMB, DIP2C, SERPINE1, ANLN, SERPINA1, MDM4, HTRA3, TFAM, CHMP4C, ADRA1A, ITGAM, YWHAZ, THBD, NAT2, TUSC2, HDAC2, TCF21, COX5A, UGT1A7, SLC30A1, HERC5, TERF1, GSTT1, ABCC3, TBC1D7,
VGLL4, PSMD2, DOK1, MACC1, CCND1, MTAP, YAP1, HSD17B6, CHRNA3, EDN1, SLIT3, MMP1, HGF, FOXM1, AURKA, SOCS3, MMP3, BAP1, MTDH, CILK1, ABI3, CLDN2, SOX9, USP6, PON1,
CHFR, TEAD1, CDCA5, PRDX4, LMNA, FAT4, DACT2, AXL, ERVK-11, MIR629, HPGDS, ABI3BP, TMPRSS4, CEMP1, ITGA5, BARD1, CDK20, CYB561D2, RPA1, TNFAIP8, FN1, SHC1, TSPYL5, WNT5A, UCHL1,
IFNB1, DSG3, CDK5, MIR370, FUS, PAPPA, USP18, LOC730101, TMEM45A, PLA2G10, TNKS, MDK, GGCT, IPO8, MED12, ZNF197, C5AR1, STAT6, CHD5, TP63, OXTR, TRO, LYNX1, ITGAX, XRCC5,
NPM1, FGF2, DDIT4, MICA, NOCT, CEBPA, CXCR1, SCTR, MYO18B, ANPEP, FUT3, RASSF8, MAP3K3, ITGB6, RAD51, HPR, BIRC2, CD82, XDH, RBP2, MIR140, TERC, SERPINA4, PGGT1B, HILPDA,
KRT7, HLA-DRB4, ESPL1, RAP1A, MAGEA2, CASP3, MEOX2, MIR29A, EXO1, MAP3K8, RBM10, KDM5B, H2AZ1, EPHA7, MYDGF, KHDC4, TSPYL2, ALDH1L1, XRCC1, S100A7A, NME2, PSMD8, KLF5, PWAR1, CTSB,
NKD1, SNCG, MIR146A, MTOR, PLA2G2A, ALOX12B, MIR494, ALPI, CCN4, IL10, TIMELESS, STS, CRMP1, AR, REEP5, CCND2, NKX2-8, LGSN, ANKRD18B, USP22, PRB2, CELIAC2, CYP2C18
